Gene set: sympathetic neuron
Species: Danio rerio
Database: FishEnrichr library Phenotype GeneRIF Predicted zscore
Set type: genes predicted for the term from their co-expression with genes already linked to it

Genes (72):
- appa (amyloid beta precursor protein a)
- asic4b (acid sensing ion channel subunit family member 4b)
- atp1a1a.5 (ATPase Na+/K+ transporting subunit alpha 1a, tandem duplicate 5)
- cacna1aa (calcium voltage-gated channel subunit alpha1 Aa)
- cacna1ab (calcium voltage-gated channel subunit alpha1 Ab)
- cacng2a (calcium voltage-gated channel auxiliary subunit gamma 2a)
- ccdc136b (coiled-coil domain containing 136b)
- cdc14aa (cell division cycle 14Aa)
- cdk5r1b (cyclin dependent kinase 5, regulatory subunit 1b (p35))
- chd5 (chromodomain helicase DNA binding protein 5)
- chn1 (chimerin 1)
- chodl (chondrolectin)
- clcn2b (chloride voltage-gated channel 2b)
- clstn1 (calsyntenin 1)
- cntn1b (contactin 1b)
- cplx2a (complexin 2a)
- dkk3a (dickkopf WNT signaling pathway inhibitor 3a)
- dpysl3 (dihydropyrimidinase like 3)
- eno2 (enolase 2)
- erbb3a (erb-b2 receptor tyrosine kinase 3a)
- esr1 (estrogen receptor 1)
- fez1 (fasciculation and elongation protein zeta 1 (zygin I))
- fgf1a (fibroblast growth factor 1a)
- gabrb2a (gamma-aminobutyric acid type A receptor subunit beta2a)
- gata2a (GATA binding protein 2a)
- glcci1a (glucocorticoid induced 1a)
- glra1 (glycine receptor, alpha 1)
- gpia (glucose-6-phosphate isomerase a)
- gsk3ba (glycogen synthase kinase 3 beta, genome duplicate a)
- hnf1ba (HNF1 homeobox Ba)
- hoxb8a (homeobox B8a)
- hoxd4a (homeobox D4a)
- id2a (inhibitor of DNA binding 2a)
- ift38 (intraflagellar transport 38)
- isl1a (ISL LIM homeobox 1a)
- kctd12.1 (potassium channel tetramerization domain containing 12, tandem duplicate 1)
- kif1b (kinesin family member 1B)
- kif5aa (kinesin family member 5A, a)
- lurap1 (leucine rich adaptor protein 1)
- map1b (microtubule-associated protein 1B)
- mbpa (myelin basic protein a)
- mtbl (metallothionein-B-like)
- ndrg4 (NDRG family member 4)
- npas4a (neuronal PAS domain protein 4a)
- nrp1a (neuropilin 1a)
- nsfa (N-ethylmaleimide-sensitive factor a)
- oc90 (otoconin 90)
- odad3 (outer dynein arm docking complex subunit 3)
- p4ha2 (procollagen-proline, 2-oxoglutarate 4-dioxygenase (proline 4-hydroxylase), alpha polypeptide 2)
- pax8 (paired box 8)
- per1b (period circadian clock 1b)
- pitx2 (paired-like homeodomain 2)
- ptger4a (prostaglandin E receptor 4 (subtype EP4) a)
- rgs4 (regulator of G protein signaling 4)
- rln1 (relaxin 1)
- shox (shox homeobox)
- shox2 (shox homeobox 2)
- slc17a7a (solute carrier family 17 member 7a)
- slc4a4a (solute carrier family 4 member 4a)
- slc6a5 (solute carrier family 6 member 5)
- slc9a3.2 (solute carrier family 9 member A3, tandem duplicate 2)
- snap25a (synaptosome associated protein 25a)
- sptan1 (spectrin alpha, non-erythrocytic 1)
- sult4a1 (sulfotransferase family 4A, member 1)
- tcf7l2 (transcription factor 7 like 2)
- tfap2a (transcription factor AP-2 alpha)
- thrb (thyroid hormone receptor beta)
- tmie (transmembrane inner ear)
- vamp2 (vesicle-associated membrane protein 2)
- vim (vimentin)
- wnt9b (wingless-type MMTV integration site family, member 9B)
- zbtb4 (zinc finger and BTB domain containing 4)
